interleukin-7 receptor activity
Macaca mulatta, Gene Ontology annotations

Combining with interleukin-7 and transmitting the signal from one side of the membrane to the other to initiate a change in cell activity.

Identifier: GO:0004917
Synonyms: IL-7 receptor activity; IL-7R
Parent terms: is a cytokine receptor activity
Aspect: molecular function
Evidence codes: IBA biological aspect of ancestor; IEA electronic annotation

Genes annotated directly (1):
- IL7R (interleukin 7 receptor): enables, IBA; IEA
